# abnormal proacrosomal vesicle fusion

Organism: Mus musculus
Source: Mouse Genome Informatics, Mammalian Phenotype annotations of single-gene genotypes

any anomaly in the fusion of the membrane of a proacrosomal vesicle with the membrane of another proacrosomal vesicle to form a single large acrosomal granule at the nuclear surface

Genes whose perturbation gives this phenotype (13):
- Actl9 (actin-like 9): Actl9<em1Glin>/Actl9<em1Glin> PMID:33626338
- Agfg1 (ArfGAP with FG repeats 1): Agfg1<tm1Jvd>/Agfg1<tm1Jvd> PMID:11711676
- AU040320 (expressed sequence AU040320): AU040320<tm1b(EUCOMM)Wtsi>/AU040320<tm1b(EUCOMM)Wtsi> PMID:29991750
- Fads2 (fatty acid desaturase 2): Fads2<tm1Mtna>/Fads2<tm1Mtna> PMID:21653892
- Galnt3 (polypeptide N-acetylgalactosaminyltransferase 3): Galnt3<tm1Tok>/Galnt3<tm1Tok> PMID:23052838
- Golga2 (golgin A2): Golga2<tm1.2Baos>/Golga2<tm1.2Baos> PMID:28055014
- Pcsk4 (proprotein convertase subtilisin/kexin type 4): Pcsk4<tm1Mbi>/Pcsk4<tm1Mbi> PMID:22357636
- Pfn3 (profilin 3): Pfn3<em1Hsc>/Pfn3<em1Hsc> PMID:34869336; Pfn3<em2Hsc>/Pfn3<em2Hsc> PMID:34869336; Pfn3<em3Hsc>/Pfn3<em3Hsc> PMID:34869336
- Pfn4 (profilin family, member 4): Pfn4<em1Hsc>/Pfn4<em1Hsc> PMID:35950913; Pfn4<em2Hsc>/Pfn4<em2Hsc> PMID:35950913
- Slc9a8 (solute carrier family 9 (sodium/hydrogen exchanger), member 8): Slc9a8<tm1d(KOMP)Wtsi>/Slc9a8<tm1d(KOMP)Wtsi> PMID:28476888
- Smap2 (small ArfGAP 2): Smap2<tm1Sata>/Smap2<tm1Sata> PMID:23864717
- Sox30 (SRY (sex determining region Y)-box 30): Sox30<em1Laye>/Sox30<em1Laye> PMID:29866902
- Tmc7 (transmembrane channel-like gene family 7): Tmc7<em1Zjl>/Tmc7<em1Zjl> PMID:39269275

Identifier: MP:0031355
Parent terms: is a abnormal acrosome assembly
